pigmented villonodular synovitis
Homo sapiens, Harmonizome dataset DISEASES Text-mining Gene-Disease Association Evidence Scores

Set type: disease
Association: gene-disease associations from automated text-mining of biomedical literature
Measurement: association by text-mining

Genes (48):
- CSF1 (colony stimulating factor 1)
- MOAP1 (modulator of apoptosis 1)
- CSF1R (colony stimulating factor 1 receptor)
- TRBC1 (T cell receptor beta constant 1)
- ANKLE2 (ankyrin repeat and LEM domain containing 2)
- ATP6V1B2 (ATPase H+ transporting V1 subunit B2)
- PDGFRB (platelet derived growth factor receptor beta)
- CD68 (CD68 molecule)
- LAPTM5 (lysosomal protein transmembrane 5)
- CALCR (calcitonin receptor)
- COL6A3 (collagen type VI alpha 3 chain)
- PANX2 (pannexin 2)
- NOTCH1 (notch receptor 1)
- SNRNP40 (small nuclear ribonucleoprotein U5 subunit 40)
- CD163 (CD163 molecule)
- CD53 (CD53 molecule)
- AMT (aminomethyltransferase)
- SOS1 (SOS Ras/Rac guanine nucleotide exchange factor 1)
- SLC52A3 (solute carrier family 52 member 3)
- SH3BP2 (SH3 domain binding protein 2)
- CTSL (cathepsin L)
- OSCAR (osteoclast associated Ig-like receptor)
- ACOT13 (acyl-CoA thioesterase 13)
- ACP3 (acid phosphatase 3)
- ALOX5AP (arachidonate 5-lipoxygenase activating protein)
- MKI67 (marker of proliferation Ki-67)
- CHI3L1 (chitinase 3 like 1)
- SKP1 (S-phase kinase associated protein 1)
- TNFRSF1B (TNF receptor superfamily member 1B)
- MMP9 (matrix metallopeptidase 9)
- CD55 (CD55 molecule (Cromer blood group))
- HSPA8 (heat shock protein family A (Hsp70) member 8)
- TP53 (tumor protein p53)
- SMUG1 (single-strand-selective monofunctional uracil-DNA glycosylase 1)
- CALD1 (caldesmon 1)
- MITF (melanocyte inducing transcription factor)
- TRAC (T cell receptor alpha constant)
- PMEL (premelanosome protein)
- MYOG (myogenin)
- NF1 (neurofibromin 1)
- KRT18 (keratin 18)
- TNFSF11 (TNF superfamily member 11)
- MYOD1 (myogenic differentiation 1)
- KRT8 (keratin 8)
- PTPRC (protein tyrosine phosphatase receptor type C)
- CALB2 (calbindin 2)
- PRRC2A (proline rich coiled-coil 2A)
- PCNA (proliferating cell nuclear antigen)
